Curated Gene Ontology annotations of one organism
Evidence codes: IDA direct assay; IPI physical interaction

extracellular region (cellular component, GO:0005576)
- mopE (Copper(I)-binding protein CorA domain-containing protein): located in, IDA PMID:11511867

outer membrane (cellular component, GO:0019867)
- mopE: located in, IDA PMID:11511867

heme binding (molecular function, GO:0020037)
- occ (PKD domain-containing protein): enables, IDA PMID:9922265

protein binding (molecular function, GO:0005515)
- occ: enables, IPI with UniProtKB:Q9Z5Z7 PMID:9922265

Organism: Methylococcus capsulatus
